# Golgi vesicle budding

Organism: Danio rerio
Source: Gene Ontology annotations
Aspect: biological process
Evidence codes: IBA biological aspect of ancestor

The evagination of the Golgi membrane, resulting in formation of a vesicle.

Genes annotated directly (1):
- golph3b (golgi phosphoprotein 3b): involved in, IBA

Further genes annotated to more specific terms (1):
- arfgap2 (ARF GTPase activating protein 2)

Identifier: GO:0048194
Synonyms: Golgi-derived vesicle budding
Parent terms: is a vesicle budding from membrane; part of Golgi vesicle transport
Child terms with annotated genes: Golgi transport vesicle coating (1)
